Organism: Homo sapiens
Source: Harmonizome dataset Pathway Commons Protein-Protein Interactions
Set type: interacting protein
Association: protein-protein associations from low-throughput or high-throughput protein-protein interaction data
Measurement: association by data aggregation

Genes (98):
- MYH11 (myosin heavy chain 11)
- PYGM (glycogen phosphorylase, muscle associated)
- SORBS3 (sorbin and SH3 domain containing 3)
- CAMK2A (calcium/calmodulin dependent protein kinase II alpha)
- PRKCD (protein kinase C delta)
- TSPOAP1 (TSPO associated protein 1)
- PPP3CB (protein phosphatase 3 catalytic subunit beta)
- TTN (titin)
- PPP3CA (protein phosphatase 3 catalytic subunit alpha)
- MYL6B (myosin light chain 6B)
- MYL2 (myosin light chain 2)
- SNAP25 (synaptosome associated protein 25)
- CNGA1 (cyclic nucleotide gated channel subunit alpha 1)
- STX1A (syntaxin 1A)
- PPFIA1 (PPFI scaffold protein A1)
- PLA2G4A (phospholipase A2 group IVA)
- RASGRF2 (Ras protein specific guanine nucleotide releasing factor 2)
- ACTA2 (actin alpha 2, smooth muscle)
- TLN1 (talin 1)
- ACTG2 (actin gamma 2, smooth muscle)
- MYH3 (myosin heavy chain 3)
- PRKCB (protein kinase C beta)
- ACTN2 (actinin alpha 2)
- RAB3A (RAB3A, member RAS oncogene family)
- MYL1 (myosin light chain 1)
- MYH8 (myosin heavy chain 8)
- MYBPC1 (myosin binding protein C1)
- MYH6 (myosin heavy chain 6)
- RIMS1 (regulating synaptic membrane exocytosis 1)
- TNNT3 (troponin T3, fast skeletal type)
- RASGRP2 (RAS guanyl releasing protein 2)
- GRIN2C (glutamate ionotropic receptor NMDA type subunit 2C)
- STXBP1 (syntaxin binding protein 1)
- VCL (vinculin)
- GRIN1 (glutamate ionotropic receptor NMDA type subunit 1)
- NEB (nebulin)
- PYGL (glycogen phosphorylase L)
- TCAP (titin-cap)
- MYL3 (myosin light chain 3)
- CAMK2G (calcium/calmodulin dependent protein kinase II gamma)
- AKAP9 (A-kinase anchoring protein 9)
- TNNI1 (troponin I1, slow skeletal type)
- NEFL (neurofilament light chain)
- TNNT2 (troponin T2, cardiac type)
- TNNC1 (troponin C1, slow skeletal and cardiac type)
- VIM (vimentin)
- MYL6 (myosin light chain 6)
- TNNI2 (troponin I2, fast skeletal type)
- MYL4 (myosin light chain 4)
- NFATC3 (nuclear factor of activated T cells 3)
- CNGB1 (cyclic nucleotide gated channel subunit beta 1)
- CAMK2B (calcium/calmodulin dependent protein kinase II beta)
- VAMP2 (vesicle associated membrane protein 2)
- DES (desmin)
- TNNI3 (troponin I3, cardiac type)
- TPM2 (tropomyosin 2)
- PRKCA (protein kinase C alpha)
- UNC13B (unc-13 homolog B)
- SYT5 (synaptotagmin 5)
- PPFIA3 (PPFI scaffold protein A3)
- MYBPC3 (myosin binding protein C3)
- TPM3 (tropomyosin 3)
- GRIN2D (glutamate ionotropic receptor NMDA type subunit 2D)
- CAMK2D (calcium/calmodulin dependent protein kinase II delta)
- CALM1 (calmodulin 1)
- SLC17A7 (solute carrier family 17 member 7)
- ITGB5 (integrin subunit beta 5)
- MYL12B (myosin light chain 12B)
- DMD (dystrophin)
- RASGRP1 (RAS guanyl releasing protein 1)
- PYGB (glycogen phosphorylase B)
- TNNT1 (troponin T1, slow skeletal type)
- RASGRF1 (Ras protein specific guanine nucleotide releasing factor 1)
- DLG4 (discs large MAGUK scaffold protein 4)
- PPFIA4 (PPFI scaffold protein A4)
- CALD1 (caldesmon 1)
- MYBPC2 (myosin binding protein C2)
- SYT1 (synaptotagmin 1)
- GRIN2B (glutamate ionotropic receptor NMDA type subunit 2B)
- CPLX1 (complexin 1)
- MYL9 (myosin light chain 9)
- TNNC2 (troponin C2, fast skeletal type)
- LMOD1 (leiomodin 1)
- NFATC2 (nuclear factor of activated T cells 2)
- NFATC1 (nuclear factor of activated T cells 1)
- TMOD1 (tropomodulin 1)
- RASGRP4 (RAS guanyl releasing protein 4)
- PPFIA2 (PPFI scaffold protein A2)
- PPP3R1 (protein phosphatase 3 regulatory subunit B, alpha)
- SORBS1 (sorbin and SH3 domain containing 1)
- GRIN2A (glutamate ionotropic receptor NMDA type subunit 2A)
- ACTN3 (actinin alpha 3)
- TPM1 (tropomyosin 1)
- PRKCZ (protein kinase C zeta)
- RHO (rhodopsin)
- ITGA1 (integrin subunit alpha 1)
- PXN (paxillin)
- TPM4 (tropomyosin 4)

Gene set: CATSPERB
catsper channel auxiliary subunit beta.  (NCBI Entrez Gene Database, 79820)
Link: http://www.ncbi.nlm.nih.gov/gene/79820
